# ZNF490 (zinc finger protein 490)

Organism: Homo sapiens
Source: ChEA3 tissue library, urinary
Content: genes co-expressed with the factor in samples of this tissue

Co-expressed genes (300):
SLC26A8, SVOP, OR7D2, NPFFR1, RP11-586D19.1, TCF23, RP11-307A17.2, RP11-58E21.1, GPR82, ZNF665, CA5B, FAM221A, TMEM236, ZNF273, ZKSCAN3, ZNF774, ZNF674, FAM74A4, CTB-134H23.3, PCDHA9, FAM186A, KCNA7, XPNPEP3, CFAP107, LRRD1,
OTUD6A, ZNF843, SLC24A4, MTO1, ZNF556, C5AR2, TTC16, OPRD1, AP4S1, RBM22P2, ZBTB8B, PABIR3, ZC3H12D, KIR3DX1, DNAAF1, MEFV, CHST6, PRR19, CASP16P, CNR2, C2orf81, ZNF793, TMEM239, LRTOMT, SV2C,
HELB, SLC19A4P, PXMP4, ZNF765, CCR4, TERB1, KRT42P, RP11-111M22.2, MS4A10, SLC27A5, FRRS1L, SAG, FAM9C, ABHD1, DCDC1, NLRP12, PTGES3L, TCEANC2, CEACAM22P, MRPS17P1, ZNF347, CTC-539A10.7, RP1-34L19.1, PAAF1, CIBAR1P2,
SLC25A45, CCDC27, ZNF470, NOS2P3, PRSS40A, RP11-809N15.3, CTD-2521M24.4, IHO1, PRLHR, EFCAB11, RP11-266L9.1, OR51E2, RASGRP4, MOGAT3, ADGRD2, CRX, ZNF788P, CEACAM8, KCTD19, RP11-15G8.1, SPN, FFAR1, ELOCP33, LDHBP1, BEND2,
LY9, SLIRP-OT1, CTCFL, KCNB1, RP11-566K19.12, CFAP97D1, CTRC, BLOC1S6, SMIM31, CCDC81, RAD51D, C2orf92, PIGL, RNF222, GFOD2, RP11-624J6.2, ATCAY, C4orf36, LRRC57, RP11-286N22.8, HAMP, CDHR4, RP11-270M14.1, DAND5, C1orf167,
ODCP, IARS2P1, TPTE2P2, ZNF70, CD300LG, HOATZ, RPL29P25, CIMIP5, RPS6KA5, CSF2RA, ZNF169, RP11-74M13.4, HNRNPA1P54, CYSLTR1, TBC1D27P, FTO, LAIR1, POU5F1B, CSTL1, AC008132.13, RP11-339B9.1, XAGE5, TLCD2, NWD1, RP11-10O17.1,
RP11-570L14.1, CTD-2206N4.4, GNRHR2, NIBAN3, FAM9B, WDR31, ZNF345, IZUMO2, MAP1LC3C, ZNF383, ARL11, A1BG, RILPL2, SSTR2, L2HGDH, ATP1B4, RASGRP3, ASB18, ZNF829, BNIP3P28, WFDC8, MYH7B, ZNF726, FBXO48, SCAI,
NKAP, DRAXIN, TMEM266, XKR4, AL354828.1, CTD-3006G17.2, ZNF583, SCIMP, CA6, HINFP, ZNF26, AC025335.1, RP11-169L17.3, RP5-1000K24.2, C12orf76, ZNF549, EYS, MPLKIP, WHAMMP3, ZBTB3, TMEM182, IL12RB1, P2RX5-TAX1BP3, ZNF568, FAAP24,
OR7E94P, RP11-805L22.2, SPP2, ZNF891, STRC, CYP2B7P, TOGARAM2, CEP43, CIROZ, DNAL1, MYT1L, SLC4A8, RP11-331G2.6, RP11-77H9.1, RP11-226E21.4, ZNF506, USP8, GSG1, TAF8, RP11-390M11.1, PRR23C, MORN3, CRYBB2P1, CHRNB4, GK5,
BCL2L14, RP11-386I23.1, SLC25A16, OLA1P3, DNAAF6, ORC4, SLC35A3, ARSG, GTF2IP11, NANOGP1, AC063976.7, GOSR1, KIAA2012, AC105339.1, CFAP54, ATP6V0A2, CDKL5, BCAS4, FAM227A, KIF6, TEX13C, PCDHGA6, ACBD7, CYP1A2, LILRA2,
C1orf141, LCTL, MYCBPAP, KLHL6, AGBL1, TSLIG3C, LLNLF-187D8.1, ZNF264, GFI1B, ZNF554, LRRTM4, MLANA, NEK5, CCDC73, ZBTB25, KLRD1, ZNF396, GALR1, PDE12, RP11-44F14.1, BRDT, ZNF844, CATSPERB, RSPH10B, SLC5A5,
ZNF382, RP11-52B19.10, ZNF716, ADAM3A, FCAR, RP13-130D24.1, SLC13A5, FBXO27, VSIG1, PLEKHD1, TPH1, RNF115, AACS, SLC52A1, HMGB1P8, GTF2IP7, MOCS3, CACNG8, GPR12, RP4-701O16.5, GOLGA8R, USHBP1, TNFSF14, METTL21A, CTD-3105H18.14
